Organism: Arabidopsis thaliana
Source: Gene Ontology annotations
Aspect: molecular function
Evidence codes: IDA direct assay

Genes annotated directly (1):
- AT2G32040 (Major facilitator superfamily protein): enables, IDA PMID:16162503

GO term: methotrexate transmembrane transporter activity
Enables the transfer of methotrexate, 4-amino-10-methylformic acid from one side of a membrane to the other. Methotrexate is a folic acid analogue and a potent competitive inhibitor of dihydrofolate reductase.
Identifier: GO:0015350
Parent terms: is a dicarboxylic acid transmembrane transporter activity; is a xenobiotic transmembrane transporter activity
